# regulation of vasoconstriction

Organism: Rattus norvegicus
Source: Gene Ontology annotations
Aspect: biological process
Evidence codes: IEA electronic annotation; IEP expression pattern; IMP mutant phenotype; ISO sequence orthology; ISS sequence or structural similarity; TAS traceable author statement

Any process that modulates the frequency, rate or extent of reductions in the diameter of blood vessels.

Genes annotated directly (6):
- Prkcq (protein kinase C, theta): involved in, IEP PMID:16951045
- Agtr1a (angiotensin II receptor, type 1a): involved in, IEA; ISO
- Per2 (period circadian regulator 2): involved in, ISS; ISO
- Edn3 (endothelin 3): involved in, TAS PMID:12184995; IEA
- Tbxa2r (thromboxane A2 receptor): acts upstream of or within, ISO | involved in, IEA
- Drd1 (dopamine receptor D1): involved in, IMP PMID:15778266

Genes annotated directly: acts upstream of or within, ISO (5):
Asic2, Atp1a2, Cacna1c, Kcna5, P2rx1

Genes annotated directly: involved in, IEA (9):
- Htr1a (5-hydroxytryptamine receptor 1A)
- Adra1a (adrenoceptor alpha 1A)
- Edn1 (endothelin 1)
- Adra2a (adrenoceptor alpha 2A)
- Agtr1b (angiotensin II receptor, type 1b)
- Adra1b (adrenoceptor alpha 1B)
- Adra2c (adrenoceptor alpha 2C)
- Adra2b (adrenoceptor alpha 2B)
- Edn2 (endothelin 2)

Further genes annotated to more specific terms (83):
Hspa1a, Rhoa, Fgb, Bmpr2, Gja5, Abl1, Cx3cl1, Mtnr1b, Casr, Tbxas1, Tacr1, mt-Co1, Avpr2, Cd38, Hspa1b, Ptger3, Pde5a, Ptgs2, Avp, Add3, Chga, Dock4, Calhm5, Oxtr, Hrh2,
Stub1, Ptgs1, Shc1, Mgll, mt-Co2, Dbh, F2rl1, Lep, Atp2b1, Akt1, Map2k1, Npy1r, Nos1, Trpv1, Fgg, Hrh1, Ace, Zdhhc21, Hmgcr, Rbfox2, Mylk, Itga9, Avpr1b, Mir21, Alox5,
C3, Hif1a, Trpm4, Avpr1a, Htr7, Arhgap42, Chrm3, Itga4, Ahr, Cysltr1, Adm, Egfr, Klk1c9, Dusp5, Adra1d, Snta1, Grk2, Fga, Svep1, Htr2a, Htr2c, Dock5, Smtnl1, F2r, Uts2r,
Cav1, Itgb1, Gja1, Mmp2, Icam1, Faah, Oxgr1, Wdr35

Identifier: GO:0019229
Parent terms: is a blood vessel diameter maintenance; is a regulation of blood circulation
Regulates: regulates vasoconstriction
Child terms with annotated genes: regulation of vascular associated smooth muscle contraction (17); regulation of vasoconstriction by norepinephrine (1); negative regulation of vasoconstriction (21); positive regulation of vasoconstriction (59)
